TCF3 18692474 CHIPSEQ MESC MOUSE
Mus musculus (genes given as human orthologs), ChEA3, literature ChIP-seq library

Content: genes bound by the factor in one published ChIP-seq study

Putative targets (1113):
A4GALT, ABCA6, ABCC12, ABCC4, ABCD3, ABCD4, ABCG1, ABHD11, ABTB3, ACKR4, ACLY, ACOT1, ACOT13, ACP5, ACP6, ACSBG2, ACTC1, ACTN1, ACTN4, ACVR1, ADAM19, ADAM23, ADAM5, ADAMTS6, ADAP1,
ADGRB2, ADGRD1, ADIPOR2, ADNP, ADPGK, ADRA1A, ADRB3, AGER, AGO1, AGPAT3, AHCY, AHDC1, AKAP1, ALDH2, ALG13, AMACR, AMOTL2, AMT, ANK3, ANKRD1, ANKRD10, ANKRD11, ANKRD35, ANKRD44, ANKRD6,
ANLN, ANP32A, ANXA11, ANXA7, AP3B2, APOA2, APOBEC1, APOF, APRT, AQP11, AQP3, AQR, ARFGEF2, ARHGAP17, ARHGAP24, ARHGAP33, ARHGEF18, ARID5B, ARIH2, ARL15, ARL2, ARMC10, ARMCX1, ARNT, ARRDC5,
ASB1, ASNS, ASTN1, ASXL1, ATN1, AURKA, AVPI1, AXIN2, B3GNT7, B4GALT1, B4GALT6, BACH1, BAHCC1, BAIAP2L1, BARHL1, BAZ2B, BCAR3, BCAT1, BDH1, BHLHE40, BMF, BMI1, BST1, BTG1, BTLA,
BTN2A2, C12orf57, C1QA, C1QC, C1QTNF5, CACHD1, CACYBP, CADM3, CALD1, CAPNS1, CAPZB, CASK, CASP3, CASQ2, CBX1, CBX5, CCBE1, CCDC38, CCN1, CCN2, CCNC, CCND1, CCND3, CCNJL, CCNO,
CCR7, CD2, CD200R1, CD2AP, CD38, CD4, CDC14B, CDC25A, CDC42EP3, CDH1, CDH13, CDK11B, CDK12, CDK19, CDKN1C, CDT1, CDX1, CDX2, CDX4, CDYL, CEMIP2, CENATAC, CENPM, CEP112, CEP78,
CEPT1, CGA, CGNL1, CHCHD2, CHD2, CHD3, CHD7, CHM, CIC, CIDEA, CISD1, CITED2, CLDN3, CLDN4, CLDN5, CLEC12A, CLK1, CLN5, CMAS, CNN3, CNTFR, COBL, COIL, COL26A1, COMMD3,
COPS5, COPZ2, COQ2, CORO6, CPNE9, CRIPTO, CRP, CRYGC, CRYGD, CRYZL1, CSF2RA, CSN3, CSNK1A1, CSNK2A1, CSPP1, CSRNP1, CSRP1, CST3, CSTF1, CTDSP2, CTSF, CUEDC2, CUL2, CWF19L2, CYB5R4,
CYSLTR1, DAB2IP, DAG1, DAPP1, DBF4, DCC, DCUN1D3, DDAH1, DDC, DDI2, DDIT4, DECR2, DEFB1, DENND2B, DENND2C, DGCR2, DGKE, DHX32, DIDO1, DIP2B, DIXDC1, DKK1, DLC1, DLGAP2, DLL1,
DMD, DMKN, DMTN, DMXL1, DNAJB6, DND1, DNMT3A, DNMT3B, DPAGT1, DPEP1, DPPA2, DPPA3, DPPA5, DRAM2, DST, DTNA, DUSP1, DUSP12, DUSP14, DUSP6, DYRK3, E2F1, EBF4, EED, EEF2K,
EFHB, EFNA4, EFNB3, EHMT1, EIF1, EIF4A2, ELAVL2, ELMO1, ELOVL6, ELOVL7, EMB, ENO1, ENOPH1, ENPP3, EOMES, EPB41L1, EPB41L3, EPC1, EPC2, EPHA1, EPHX2, EPN2, ERAS, ERP44, ESRP1,
ETV1, ETV4, ETV5, EVX1, EXT1, EZH1, F13B, FBXL12, FBXL13, FBXL14, FBXL5, FBXO15, FBXO22, FBXO27, FEM1B, FGF17, FGF4, FGF5, FGFR1, FGFR2, FGR, FHIT, FHL3, FIP1L1, FKBP4,
FLACC1, FLCN, FLRT3, FN1, FNBP1, FNDC1, FOXA2, FOXB1, FOXD1, FOXD4, FOXP1, FOXP4, FREM2, FRMD4B, FRS2, FRZB, FSCN1, FSD1L, FUBP3, FUNDC1, FUT9, FZD10, FZD2, FZD5, FZD7,
FZD8, G6PC2, GABPB2, GABRP, GAD2, GADD45A, GADD45G, GBX2, GCK, GCLC, GCNT2, GCOM1, GDF3, GEMIN4, GFOD1, GIP, GJA1, GJB3, GJB4, GJC1, GLI2, GLRX2, GLS2, GLT1D1, GLUD1,
GNA14, GNAI2, GNAS, GNAT1, GNG2, GPA33, GPATCH1, GPC4, GPC6, GPD2, GPN1, GPR50, GPRC5A, GPRC5B, GPS1, GPT2, GPX4, GRAMD2B, GRAP2, GRHL2, GRIP1, GRM4, GRM6, GRSF1, GSN,
GSTA3, GSTM3, GTF2A1, GTF2B, GTF2IRD2, GTF3C3, GTPBP6, H1-1, H1-5, H2AC11, H2AC15, H2AX, H2BC11, H2BC14, H2BC15, H2BC6, H3C1, H3C11, H3C4, H4C1, H4C11, H4C12, H4C2, H4C4, HAS3,
HBEGF, HDC, HEG1, HEXB, HHAT, HINFP, HIRIP3, HLF, HMGB3, HMGCR, HNRNPDL, HNRNPR, HOXA1, HOXB1, HOXB13, HOXB6, HOXB7, HOXC12, HOXD12, HOXD13, HPS3, HS6ST1, HS6ST2, HSD17B14, HSDL2,
HSP90AA1, HSPB1, HSPB8, HYAL1, HYAL2, HYAL3, ICE2, ID1, ID3, IFITM1, IFITM2, IFNAR1, IFRD2, IGSF3, IL17RD, IL6ST, INA, INO80, INVS, IPMK, IREB2, IRX5, ITGA9, ITGB3, ITGB5,
ITPK1, ITPR1, ITSN1, JAG1, JAM2, JAM3, JARID2, KAT2B, KAT7, KATNAL2, KBTBD8, KCMF1, KCNJ15, KCNJ9, KCNK5, KCNMB2, KCTD3, KCTD6, KDM2B, KDM3A, KDM3B, KDM4C, KIF11, KIF18A, KIF21A,
KIF21B, KIF3A, KIFC1, KIFC3, KIRREL2, KIT, KLF2, KLF8, KLF9, KLHL21, KLHL5, KLHL7, KNCN, KRTAP5-5, L1TD1, LACTB2, LAMA5, LAP3, LAPTM4B, LARP7, LASP1, LATS2, LCOR, LDHAL6B, LDHB,
LDHD, LDLRAD3, LEFTY1, LEFTY2, LEMD1, LENG9, LETMD1, LGR4, LHFPL2, LHX4, LIMA1, LMBRD2, LMNB2, LMO3, LMX1B, LNX2, LONP1, LONRF2, LPAR4, LPAR6, LPP, LRPAP1, LRR1, LRRC18, LRRC2,
LRRC28, LRRC34, LRRC36, LRRC45, LRRN2, LRRTM3, LSM10, LUZP1, LY75, LYRM1, LYSMD3, MACO1, MACROH2A1, MAD1L1, MAFA, MAFB, MAGI1, MAK16, MAML1, MANEA, MAP4K4, MAP7D1, MAPK4, MAPKAP1, MAS1,
MATN3, MAX, MBTPS2, MCC, MCF2, MCF2L, MCL1, MCRS1, MCUR1, MDGA1, MDM2, MED26, MEGF9, MESP2, METTL15, MGAT3, MKRN1, MLH3, MLLT6, MMP11, MMP15, MMP20, MOAP1, MOBP, MOG,
MOGAT2, MORC1, MORC3, MOV10, MREG, MRGPRE, MRM2, MRPL36, MRPL51, MRPS23, MRPS31, MS4A10, MSH2, MSH6, MTF2, MTMR12, MTSS1, MUC1, MXI1, MYBL1, MYBL2, MYC, MYCN, N4BP2, NAA35,
NAA80, NACA, NANOG, NANOS3, NAPRT, NAV1, NCAM1, NCAPG2, NCEH1, NCOR1, NCS1, NDUFS6, NDUFV2, NECTIN2, NECTIN3, NEDD4, NEFM, NES, NEUROG1, NFASC, NFAT5, NFATC2IP, NFIB, NFKBIA, NHSL1,
NIF3L1, NIN, NIT2, NKX1-2, NKX2-2, NKX6-2, NME4, NOD1, NOD2, NODAL, NOL9, NPHS1, NR0B1, NR1I3, NR2E1, NR5A2, NR6A1, NRF1, NRIP1, NRSN1, NSD2, NSD3, NSMAF, NT5E, NTN1,
NUCKS1, NUDT1, NUDT13, NUFIP2, NUTM1, NXPH3, OGA, OGT, OLFML2A, ONECUT1, OSBP2, OSTF1, OTUD7A, OTX2, OXR1, P4HA3, PAFAH1B3, PAK4, PALM2AKAP2, PALMD, PALS2, PARP1, PATZ1, PAX6, PBK,
PCCB, PCDH8, PCDHGA12, PCDHGC3, PCDHGC4, PCDHGC5, PCSK1N, PDCD7, PDCL2, PDE1A, PDE1B, PDE7A, PDE8B, PDGFA, PDGFC, PDHB, PDIA6, PDK1, PDLIM1, PDLIM3, PDPN, PDSS1, PDZD4, PEF1, PEG10,
PGAP6, PGGHG, PHACTR1, PHC1, PHF12, PHF13, PHOSPHO2, PHPT1, PIK3C2G, PIK3R5, PIM1, PIP4P1, PIP5K1A, PIPOX, PITX2, PKM, PKMYT1, PLA2G10, PLA2G1B, PLA2G4E, PLCG2, PLCXD1, PLEKHA1, PLEKHG3, PLIN2,
PLIN3, PLPP3, PMAIP1, PNP, PODXL, POLR1D, POLR1F, POMP, POPDC3, PORCN, POU2F3, POU5F1, PPCDC, PPIC, PPIL3, PPP1R9A, PPP2R2D, PPP3R1, PRCC, PRDM14, PRDX4, PRDX6, PREP, PRKACB, PRKAR2A,
PRKCI, PRMT8, PRR11, PRRG4, PRTG, PSAT1, PTBP2, PTCH1, PTGER2, PTGS1, PTK7, PTPN2, PTPN6, PTPRG, PTPRT, PURA, PVR, QRFPR, QTMAN, RAB38, RABGAP1L, RAF1, RAI14, RALB, RALGPS2,
RAP1B, RAPGEF5, RARG, RASGRP1, RASSF3, RAX, RBBP5, RBBP7, RBFOX2, RBL2, RBM14, RBMS2, RBPJ, RBPMS2, RCC1L, RCC2, RCL1, RCN1, RCOR2, RDX, REEP3, RELB, RERG, REST, REV3L,
RFC5, RFFL, RFNG, RFX2, RFX4, RGMB, RGS12, RHD, RHOA, RHOB, RHOBTB2, RHOF, RHPN2, RIC8B, RIF1, RIGI, RLIM, RNF141, RNF182, RNF26, ROR1, RPAP1, RPE, RPF2, RPL17,
RPL21, RPL29, RPS14, RPS19, RPS23, RPS26, RPS29, RPS4X, RPS6KA5, RPS8, RRAGD, RRN3, RTN4, RTP4, RUSC2, RXFP4, RXRA, RXRG, SALL3, SALL4, SAP30, SASH1, SATB1, SBNO1, SBSN,
SCFD2, SCGB3A1, SCHIP1, SCN1A, SCN5A, SDCBP2, SEMA3E, SEMA4B, SERPINH1, SESN2, SET, SETD1B, SETX, SFXN1, SGCE, SGK1, SGMS1, SH2B1, SH2D4B, SH3GL2, SH3KBP1, SHE, SHF, SHROOM3, SIDT1,
SKP2, SLC15A1, SLC15A4, SLC19A3, SLC1A3, SLC1A5, SLC23A2, SLC25A1, SLC25A13, SLC25A20, SLC25A26, SLC25A28, SLC25A36, SLC25A4, SLC25A40, SLC29A1, SLC35B4, SLC35F2, SLC37A1, SLC38A4, SLC39A14, SLC39A2, SLC3A2, SLC41A2, SLC43A1,
SLC5A1, SLC5A11, SLC67A1, SLC6A15, SLC6A7, SLC71A1, SLC7A3, SLC7A7, SLC9A2, SLC9A8, SLC9A9, SLCO5A1, SLPI, SMAD7, SMARCA2, SMARCAD1, SMARCD1, SMARCD3, SMCR8, SMPDL3B, SMS, SMYD2, SNAI1, SNAPC3, SNRPN,
SNURF, SNX10, SNX11, SNX16, SOAT1, SOCS3, SOX13, SOX2, SOX7, SP3, SP5, SP9, SPAG9, SPATS1, SPIC, SPIN1, SPIRE1, SPIRE2, SPP1, SPPL3, SPRED1, SPRED2, SPRY2, SPTLC2, SRC,
SRCIN1, SRGAP3, SS18, SSR2, STAM, STAT4, STK35, STK38, STK38L, STK40, STX3, STYXL2, SUGCT, SULF2, SUMO3, SYNCRIP, SYPL2, TAAR5, TAAR6, TAC4, TAF1, TAF8, TAS1R1, TBC1D13, TBC1D15,
TBC1D25, TBC1D9, TBL1X, TBL1XR1, TBXT, TCAP, TCEA3, TCEAL8, TCF20, TCF3, TCF4, TCTA, TDG, TDH, TDP2, TDRD3, TEAD3, TEC, TFDP1, TGFBR3, TGIF2, THAP2, THBS2, THOC1, TICAM2,
TIGD2, TIGD4, TIMM13, TLE3, TLNRD1, TM9SF3, TM9SF4, TMBIM1, TMC7, TMEFF1, TMEM140, TMEM145, TMEM170A, TMEM51, TMEM59, TMEM63A, TMOD3, TNFRSF19, TNFRSF1B, TNIP1, TNK2, TOMM40L, TOP3A, TOR2A, TOR3A,
TP53, TPD52, TRAK1, TRH, TRIB2, TRIM25, TRIM26, TRIM31, TRIM36, TRIM40, TRIM62, TRIM71, TRPM1, TSPAN17, TSPAN32, TSPAN9, TTC23, TTC7A, TTC9B, TWF2, TWSG1, TYRO3, UACA, UBE2E1, UBE2H,
UBL3, UBL5, UBR5, UCK2, UFM1, UHRF1, UHRF2, ULK1, UNC13D, UNC5B, UPK1A, UPP1, UPP2, URM1, USP3, USP48, UTF1, UTRN, VANGL1, VEGFC, VGLL4, VIM, VPS11, VRK1, WASF3,
WDR33, WDR47, WDR55, WDR82, WNT3, WNT8A, WRAP53, WWTR1, XKR9, XRN2, YES1, YPEL2, YWHAG, ZBED3, ZBTB1, ZBTB16, ZBTB17, ZBTB38, ZC3H11A, ZC3H3, ZC3HAV1L, ZDHHC23, ZFAND4, ZFC3H1, ZFHX2,
ZFP1, ZFP36L1, ZFP57, ZFR, ZIC2, ZIC5, ZMAT5, ZMIZ1, ZMYM1, ZMYND8, ZNF148, ZNF280B, ZRANB3
